GO term: cullin-RING ubiquitin ligase complex
Species: Bos taurus
Database: Gene Ontology annotations
Description: Any ubiquitin ligase complex in which the catalytic core consists of a member of the cullin family and a RING domain protein; the core is associated with one or more additional proteins that confer substrate specificity.
Identifier: GO:0031461
Synonyms: CRL complex; cullin complex
Parent terms: is a ubiquitin ligase complex
Child terms with annotated genes: anaphase-promoting complex (21); SCF ubiquitin ligase complex (58); Cul2-RING ubiquitin ligase complex (24); Cul3-RING ubiquitin ligase complex (51); Cul5-RING ubiquitin ligase complex (17); Cul7-RING ubiquitin ligase complex (4); Cul4-RING E3 ubiquitin ligase complex (28)
Aspect: cellular component
Evidence codes: IBA biological aspect of ancestor; IEA electronic annotation; ISS sequence or structural similarity

Genes annotated directly (3):
- CAND1 (cullin associated and neddylation dissociated 1): part of, ISS
- DET1 (DET1 partner of COP1 E3 ubiquitin ligase): part of, IBA
- GLMN (glomulin, FKBP associated protein): part of, IBA; IEA

Genes annotated directly: part of, IEA (12):
A0A3Q1M862 CUL2 LOC112446327 RNF7 CUL1 CUL3 CUL9 CUL4B A0AAA9TGT8 CUL7 ANAPC11 CUL5

Further genes annotated to more specific terms (173):
SPSB3, ZSWIM8, KLHDC2, LOC112445142, LRRC41, FBXO9, FBXO17, AMBRA1, KLHL32, ANAPC13, DMAC2, LRRC58, KLHL4, ELOC, ANAPC7, KLHL27, SPOPL, ARIH1, DCAF8, KLHL9, FBXL22, FBXL8, DCAF11, ENC1, KLHL3,
FBXL18, KLHDC10, FBXO44, KLHL30, CDC20, KLHL13, LOC517884, DDB1, F1MKA7, FBXO45, LOC786995, FBXO6, TRPC4AP, KLHL15, DCAF10, SPOP, FBXL15, ANAPC1, LOC132343864, FBXL20, USP47, CCNF, KLHL12, SOCS2, KLHL17,
KLHDC3, FBXL6, CUL4A, LOC100299783, FEM1A, SPSB1, BTRC, SKP2, FBXO11, DCAF4, FBXO4, COMMD1, SKP1, ASB7, FBXL3, LOC508086, FBXO48, KLHL25, KCTD2, TMEM183A, CDC23, FBXO46, DDB2, PEF1, KLHL10,
LRR1, ZSWIM5, DTL, E1BJ20, KLHL11, FBXO32, CDC27, PCMTD1, DCAF16, MAD2L2, FBXW8, DEPDC5, DCAF17, FBXO42, KBTBD8, ASB14, ASB11, LOC100139549, UBE2C, FBXL7, WDTC1, FBXL4, FBXO3, ERCC8, CDC16,
FBXL5, FBXW7, ZER1, FBXL17, KLHL38, KLHL2, APPBP2, CDC26, FBXO39, AMN1, TRIM21, KLHL36, KLHL29, FEM1C, FBXO2, BBS5, KLHL8, KBTBD12, ZSWIM6, DCAF12, KLHL7, KLHDC1, CACYBP, IVNS1ABP, DCAF15,
DDA1, TNFAIP1, FBXO25, KLHL23, DCAF1, ANAPC4, FBXO15, KCTD5, KBTBD6, SPSB4, SOCS7, KLHL21, KBTBD13, ZYG11A, LOC112448833, NCCRP1, LOC616656, ANAPC10, KLHL22, WDR77, ARIH2, FBXL21, KLHL24, RBX1, ANAPC15,
FBXW5, KLHL42, G3MXN8, CCIN, FBXL14, ANAPC16, CRBN, KCTD13, CDC20B, ARMC5, UBE2S, CKS1B, ANAPC5, LRRC75A, FBXL2, CKS2, KLHL6, DCAF13, KCTD17, KLHL20, ANAPC2, ASB4, FBXL12
